Disease: vestibular disease
Species: Homo sapiens
Database: Rat Genome Database disease ontology annotations
Description: An inner ear disease that is located in the vestibular system.
Identifier: DOID:3426
Synonyms: vertigo, vestibular disorder; vestibular diseases
Parent terms: is a inner ear disease
Child terms with annotated genes: enlarged vestibular aqueduct (10); Kabuki syndrome (8); Bilateral Vestibulopathy (1); Vertigo (209)
Evidence codes: EXP inferred from experiment; ISO sequence orthology; ISS sequence or structural similarity

Genes annotated directly (9):
- GSTP1 (glutathione S-transferase pi 1): EXP from CTD PMID:18776599
- OC90 (otoconin 90): EXP from CTD PMID:21269433
- KCNA10 (potassium voltage-gated channel subfamily A member 10): ISS from MouseDO
- ESPN (espin): EXP from CTD PMID:15286153; ISO PMID:10975527
- NOS3 (nitric oxide synthase 3): EXP from CTD PMID:18776599
- MYO7A (myosin VIIA): ISO PMID:9680294
- SRRM4 (serine/arginine repetitive matrix 4): EXP from CTD PMID:17613114
- ATP1A1 (ATPase Na+/K+ transporting subunit alpha 1): EXP from CTD PMID:21269433
- GSTZ1 (glutathione S-transferase zeta 1): EXP from CTD PMID:18776599

Further genes annotated to more specific terms (225):
ACADM, ACAN, ADAMTS2, ADGRV1, AFG3L2, AGL, AIRE, ALDH18A1, ALMS1, ANK2, AQP4, ARHGEF28, ASH1L, ASS1, ATP2A1, ATP2B1, ATP6V1B1, AXIN2, BARD1, BICD2, BLM, BMPR1A, BRAF, BRCA2, BRIP1,
C19orf12, CACNA1D, CAD, CARD11, CARS2, CDH1, CDH23, CDK5RAP2, CEACAM16, CEACAM16-AS1, CEP152, CFTR, CHAT, CHD8, CHEK2, CHRNA3, CHRNB2, CLEC16A, COASY, COL11A1, COL11A2, COL12A1, COL17A1, COL1A2, COL3A1,
COL4A1, COL4A4, COL5A1, CPAP, CPS1, CR2, CSGALNACT1, CUBN, DENND2B, DHX29, DIAPH1, DMD, DNAH1, DNAJB6, DNMT1, DNMT3B, DOCK8, DSP, DTNA, ELN, EMILIN1, ENO3, EPHA2, EPS8L2, ETFDH,
FAS, FASLG, FBN1, FBN2, FLNA, FOXI1, FSCN2, FTO, GARS1, GFER, GFM2, GJB2, GNAS, GUCY2D, HCFC1, HCN4, HEXA, HEXB, HLA-B, HLA-DRB1, HNRNPU, HSPA1A, HSPB1, KCNA1, KCNJ10,
KDM5B, KDM5C, KDM6A, KIF1B, KIT, KMT2A, KMT2B, KMT2D, LIG4, LMNA, LRBA, LRP4, LRP5, LRSAM1, LTBP2, LTBP4, LYST, LZTS1, MANBA, MATR3, MED12, MEFV, MPDZ, MPI, MPO,
MRPL44, MRTFA, MT-ATP6, MT-CO1, MT-ND4, MT-ND6, MT-RNR1, MT-TA, MT-TE, MTHFR, MYBBP1A, MYH14, MYH3, MYLK, MYO1C, MYO6, NADK2, NEB, NLRP12, NLRP3, NOD2, NOTCH1, NOTCH3, NPR2, NPRL3,
NTHL1, NTRK1, OPA3, OTOG, OTOGL, OTOP2, PAX3, PC, PCCB, PCNT, PEPD, PFKM, PLOD3, PNPLA3, POLE, POLG, POMT2, PRDM16, PRKAR1A, PRKG1, PTPN13, PTPN22, RABGAP1, RABL6, RFC1,
RFXANK, RINT1, RYR1, RYR2, RYR3, SACS, SCN10A, SCN11A, SCN2A, SCN5A, SCN8A, SCNN1G, SHROOM2, SIAE, SLC26A4, SLC2A1, SLC2A10, SLC39A13, SLC6A1, SLC6A8, SPAG17, SPATA7, SPG11, SPG7, SPOP,
SQSTM1, STAG1, STAT1, STK11, STRC, SYNJ2, TBK1, TBX1, TCF4, TENM3, TGFBR2, THADA, TIMCC, TLK2, TLR9, TNC, TNFRSF13B, TNFRSF1B, TRIOBP, TRPV4, USH1C, YARS2, ZBTB24, ZNF469, ZSWIM6
